microRNA set: NONHSAG053620
Species: Homo sapiens
Database: miEAA, NPInter precursor

microRNAs (1):
- hsa-mir-448
